Organism: Mus musculus (genes given as human orthologs)
Source: Harmonizome dataset MPO Gene-Phenotype Associations
Set type: phenotype
Association: gene-phenotype associations from phenotyping studies of knockout mice
Measurement: association by various assays depending on phenotype

Genes (10):
- NR1H4 (nuclear receptor subfamily 1 group H member 4)
- GCGR (glucagon receptor)
- BSCL2 (BSCL2 lipid droplet biogenesis associated, seipin)
- ID2 (inhibitor of DNA binding 2)
- PTPN1 (protein tyrosine phosphatase non-receptor type 1)
- PLIN1 (perilipin 1)
- PPARD (peroxisome proliferator activated receptor delta)
- RBL1 (RB transcriptional corepressor like 1)
- LPIN1 (lipin 1)
- GNAS (GNAS complex locus)

Set: decreased interscapular fat pad weight
less than average weight of the encapsulated adipose tissue located between the scapulae (Mammalian Phenotype Ontology, MP_0009295)
Link: http://www.informatics.jax.org/searches/Phat.cgi?id=MP:0009295
